Organism: Xenopus tropicalis
Source: Gene Ontology annotations
Aspect: biological process
Evidence codes: IBA biological aspect of ancestor

Genes annotated directly (1):
- polr3k (polymerase (RNA) III (DNA directed) polypeptide K, 12.3 kDa): involved in, IBA

GO term: termination of RNA polymerase III transcription
A transcription termination process that completes the production of a primary RNA polymerase II transcript. RNA polymerase III has an intrinsic ability to terminate transcription upon incorporation of at least 4 contiguous U residues.
Identifier: GO:0006386
Synonyms: RNA polymerase III transcription termination; transcription termination from Pol III promoter; transcription termination from RNA polymerase III promoter
Parent terms: is a DNA-templated transcription termination; part of transcription by RNA polymerase III
